Organism: Homo sapiens
Source: miEAA, miRTarBase mature

microRNAs (1):
hsa-miR-26b-5p

microRNA set: VAV1
